Organism: Homo sapiens
Source: DoRothEA, low-confidence levels D and E
Confidence scale: A (highest, curated) to E (lowest, predicted from motifs or co-expression)

Confidence E, negative mode of regulation (340):
ABHD17A, ACOX1, AJM1, ALG10, ANKRD37, ANTKMT, AOPEP, ARFRP1, ARHGEF39, ARID5A, ARSB, ARTN, ATF3, ATMIN, ATP5F1D, BBS5, BCAM, BCL7C, BRDT, BRSK2, C11orf96, C1orf198, C1orf35, C1QTNF4, C2CD4B,
CACNA1A, CACNA1H, CASP9, CAVIN3, CBARP, CCDC107, CCDC85B, CD164, CDC34, CDC37, CDC42EP5, CDH24, CDKN1C, CHLSN, CIMAP1B, CLEC11A, CLTC, CNN1, CNOT1, COL18A1, COL9A3, COPA, COPB1, COPB2, COXFA4L2,
CPLX1, CPSF3, CREB5, CRIP1, CRIP2, CSDC2, CSNK1E, CSNK1G2, CSRP1, CSRP2, CTXN1, CX3CL1, DACT3, DAPK3, DARS2, DBNDD2, DDAH2, DDIT3, DERL1, DLGAP4, DNAJC14, DNAJC28, DPM3, DRD4, DUSP5,
DUSP8, DXO, EBF4, ECSCR, EGFL7, EIF3A, ELOA, EMC9, EMD, EPOR, ERF, ESAM, EVA1B, EXD3, F13A1, FAAP20, FAM131A, FAM89B, FBLN7, FBRSL1, FBXO44, FITM2, FLNA, FLYWCH2, FOXF1,
FOXO6, FSTL3, GCC1, GDI1, GJA4, GJC2, GPSM1, GPX4, GRIP2, GSR, GTF3C4, GUK1, H1-10, HAPLN3, HCFC1R1, HES1, HES5, HEY2, HEYL, HIC1, HOXB2, HSD17B4, HSF1, HSPB1, HSPBP1,
IARS2, ID4, IDE, IDUA, IER5L, IFT43, IGFBP7, INAFM1, INF2, INPP5E, ISG15, ISYNA1, JUNB, JUND, KANK3, KCNT1, KLC1, KLF2, KMT5C, LAMA5, LCAT, LIMS2, LMF2, LRP3, LRRC10B,
LRRC4B, LTBP3, LYRM2, LZTS2, M6PR, MACROD1, MAFF, MAFK, MAP1LC3A, MAP3K11, MCAM, MCRIP1, MEF2D, METRN, METRNL, METTL26, MFSD1, MMADHC, MOB2, MOCOS, MR1, MRC1, MRPL41, MUS81, MYL6,
MYL9, MZT2A, NAA10, NARS1, NBDY, NBL1, NCOA4, NDUFAF8, NDUFB7, NFASC, NFKB2, NFKBID, NHERF2, NME3, NPDC1, NR1H2, NR4A1, NR4A3, NRARP, NRGN, NSMF, NTF3, NXN, NXT1, OGFR,
OSBPL11, PCBP4, PCGF2, PCSK1N, PDE4C, PDGFA, PDGFB, PDLIM3, PDLIM7, PDZD4, PHF1, PHLDA2, PHLDB3, PLAC9, PLCB4, PLEKHG2, PLEKHO1, PMEPA1, POFUT2, PPDPF, PPM1J, PPP1R12C, PPP1R14A, PPP1R35, PRKAR2A,
PRKDC, PRMT2IP, PRR7, PRRT1, PRRX2, PTP4A3, RAB11B, RAB3A, RALY, RAMP1, RARA, RASIP1, RASSF1, RBPMS2, REX1BD, RGS11, RHBDF1, RHOC, RNF122, RNF126, RNF152, RNF208, ROBO3, RPL13, RPL7L1,
RPS20, RRAS, RTL8C, SAR1B, SCARF2, SCGB3A1, SCX, SELENOW, SEMA3B, SEMA4C, SEPTIN5, SF3A2, SH3GL1, SHB, SLC26A10P, SLC2A3, SLC2A4RG, SLC30A6, SLC31A1, SLC35E1, SLC39A13, SMARCD3, SMG8, SMTN, SOAT1,
SOD3, SORBS2, SORBS3, SOX17, SOX18, SOX7, SOX8, SPACA6, SPEG, SPHK1, SPPL2A, SRF, SSBP4, STC1, STK11, TAF10, TAF8, TAGLN, TAMALIN, TBC1D14, TBX2, TCEA2, TCF15, TCIRG1, TESC,
TFIP11, TGFB1I1, TGFB3, TGFBR3L, TIE1, TINAGL1, TMED2, TMEM121, TMEM127, TMEM160, TMEM167A, TMEM259, TMEM33, TMEM51, TMUB1, TP53I13, TPGS1, TPM2, TRAPPC5, TRAPPC8, TRIP10, TRIP12, TRIR, UBALD1, UCKL1,
UGGT1, USP2, VASN, WFDC1, WNT6, ZBTB17, ZDHHC8, ZFP36, ZFPM1, ZNF331, ZNF358, ZNF414, ZNF428, ZNF467, ZNF770

Transcription factor: HES4 (hes family bHLH transcription factor 4)
